GO term: acetyl-CoA synthetase activity
Species: Bos taurus
Database: Gene Ontology annotations
Description: Catalysis of the reaction: acetate + ATP + CoA = acetyl-CoA + AMP + diphosphate.
Identifier: GO:0003987
Synonyms: acetate-CoA ligase activity; acetyl-coenzyme A synthetase activity
Parent terms: is a CoA-ligase activity
Aspect: molecular function
Evidence codes: IEA electronic annotation; ISS sequence or structural similarity

Genes annotated directly (3):
- ACSS1 (acyl-CoA synthetase short chain family member 1): enables, IEA
- ACSS2 (acyl-CoA synthetase short chain family member 2): enables, IEA
- ACSS3 (acyl-CoA synthetase short chain family member 3): enables, IEA; ISS
